# Fluor

Organism: Homo sapiens
Source: DSigDB
Evidence: text mining of abstracts

Genes named with it (26):
- ATP6AP1 (ATPase H+ transporting accessory protein 1): PMID 22455477, 24520018, 21087013, 24658801, 24100078
- CYREN (cell cycle regulator of NHEJ): PMID 21381109, 22837054, 21590842, 24446255, 22821882, 20448078
- CYLD (CYLD lysine 63 deubiquitinase): PMID 22077184, 24245477, 24756339, 20967361, 20845032, 24979744
- EGFR (epidermal growth factor receptor): PMID 22018877, 22554482, 20797871, 20797871, 20493747
- MAOB (monoamine oxidase B): PMID 22382421, 22382421, 21923198, 21923198, 22436387, 22436387
- GTF2A1L (general transcription factor IIA subunit 1 like): PMID 22702904, 22565694, 20146453, 22218338, 24316583
- SLC7A1 (solute carrier family 7 member 1): PMID 23567976, 23981244, 22456951, 19488683, 21608227
- DSC2 (desmocollin 2): PMID 24146075, 23066855, 22580832, 21397553, 24803282
- SLC52A2 (solute carrier family 52 member 2): PMID 23547847, 21955296, 23535561, 24251691, 22148957, 24986452
- CXCR1 (C-X-C motif chemokine receptor 1): PMID 23597253, 24999747, 20657941, 23343166, 22623338, 24011016
- SLC6A3 (solute carrier family 6 member 3): PMID 23265897, 20939501, 22033025, 22300887, 20816875
- PAH (phenylalanine hydroxylase): PMID 23412696, 22997501, 24624143, 20107780, 21982427, 22619977
- MAS1 (MAS1 proto-oncogene, G protein-coupled receptor): PMID 21856132, 24300311, 24071912, 23676624, 23092241
- CDT1 (chromatin licensing and DNA replication factor 1): PMID 24900776, 20597485, 23234641, 23234641, 24607435, 20880704
- SMUG1 (single-strand-selective monofunctional uracil-DNA glycosylase 1): PMID 21296149, 24162268, 21362516, 20634769, 20631500, 23487345
- APP (amyloid beta precursor protein): PMID 23590342, 22924815, 22924815, 22113787, 20880704, 22828513
- TUBE1 (tubulin epsilon 1): PMID 23618708, 24736114, 23010271, 22984888, 24183586
- PMP2 (peripheral myelin protein 2): PMID 21736317, 22801772, 21413740, 21226521, 21456584, 20886938
- DDR2 (discoidin domain receptor tyrosine kinase 2): PMID 23877048, 22664549, 20493747, 20493747, 21864241
- SLC25A20 (solute carrier family 25 member 20): PMID 24336518, 23103797, 22169726, 24059981, 19926633, 19286276
- FTO (FTO alpha-ketoglutarate dependent dioxygenase): PMID 23141352, 24419455, 24289043, 22630028, 23632829, 22444571
- CASP3 (caspase 3): PMID 23296903, 24736114, 24377346, 24591397, 24675768
- CFB (complement factor B): PMID 24264725, 24819330, 25063156, 23512253, 23748416, 23541249
- NOC2L (NOC2 like nucleolar associated transcriptional repressor): PMID 24756339, 21162568, 24668622, 21520408, 22444667
- PSMA7 (proteasome 20S subunit alpha 7): PMID 21694675, 22148957, 24986452, 24189263, 21983445, 23566760
- TRAPPC9 (trafficking protein particle complex subunit 9): PMID 22332603, 22946158, 24747328, 23041417, 24364327
